# L-alpha-amino acid transmembrane transport

Organism: Gallus gallus
Source: Gene Ontology annotations
Aspect: biological process
Evidence codes: IEA electronic annotation

The directed movement of L-alpha-amino acid across a membrane by means of some agent such as a transporter or a pore.

Genes annotated directly: involved in, IEA (12):
- SLC7A10 (solute carrier family 7 member 10)
- SLC7A13 (solute carrier family 7 member 13)
- CGTL (cystine/glutamate transporter-like)
- SLC38A10 (solute carrier family 38 member 10)
- SLC7A7 (solute carrier family 7 member 7)
- SLC38A11 (solute carrier family 38 member 11)
- SLC38A8 (solute carrier family 38 member 8)
- LOC428322 (excitatory amino acid transporter 5-like)
- SLC25A26 (solute carrier family 25 member 26)
- CTNS (cystinosin, lysosomal cystine transporter)
- LOC421965 (B(0,+)-type amino acid transporter 1-like)
- SLC43A2 (solute carrier family 43 member 2)

Further genes annotated to more specific terms (29):
- ARL6IP5 (ADP ribosylation factor like GTPase 6 interacting protein 5)
- LACAAT2L (low affinity cationic amino acid transporter 2-like)
- MFSD12 (major facilitator superfamily domain containing 12)
- PQLC2 (PQ loop repeat containing 2)
- SLC15A4 (solute carrier family 15 member 4)
- SLC17A8 (solute carrier family 17 member 8)
- SLC1A1 (solute carrier family 1 member 1)
- SLC1A2 (solute carrier family 1 member 2)
- SLC1A3 (solute carrier family 1 member 3)
- SLC1A4 (solute carrier family 1 member 4)
- SLC1A6 (solute carrier family 1 (high affinity aspartate/glutamate transporter), member 6)
- SLC1A7 (solute carrier family 1 member 7)
- SLC25A12 (solute carrier family 25 member 12)
- SLC25A22 (solute carrier family 25 member 22)
- SLC25A29 (solute carrier family 25 member 29)
- SLC38A1 (solute carrier family 38 member 1)
- SLC38A2 (solute carrier family 38 member 2)
- SLC38A4 (solute carrier family 38 member 4)
- SLC38A6 (solute carrier family 38 member 6)
- SLC3A1 (solute carrier family 3 member 1)
- SLC6A20 (solute carrier family 6 member 20)
- SLC7A1 (solute carrier family 7 member 1)
- SLC7A11 (solute carrier family 7 member 11)
- SLC7A2 (solute carrier family 7 member 2)
- SLC7A3 (solute carrier family 7 member 3)
- SLC7A4 (solute carrier family 7 member 4)
- SLC7A5 (solute carrier family 7 member 5)
- SLC7A6 (solute carrier family 7 member 6)
- TTYH3 (tweety family member 3)

Identifier: GO:1902475
Parent terms: is a amino acid transmembrane transport; is a L-amino acid transport; is a carboxylic acid transmembrane transport
Child terms with annotated genes: L-glutamate transmembrane transport (15); L-aspartate transmembrane transport (6); L-histidine transmembrane transport (4); L-kynurenine transmembrane transport (1); L-ornithine transmembrane transport (5); L-lysine transmembrane transport (7); L-cysteine transmembrane transport (3); L-leucine import across plasma membrane (2); L-glutamine import across plasma membrane (2); L-serine import across plasma membrane (2); L-arginine transmembrane transport (8); L-proline transmembrane transport (2); L-tryptophan transmembrane transport (1); L-alanine transmembrane transport (2)
